microRNA set: Snord49b
Species: Mus musculus
Database: miEAA, NPInter mature

microRNAs (2):
mmu-miR-1949, mmu-miR-703
